Organism: Mus musculus
Source: DoRothEA, low-confidence levels D and E
Confidence scale: A (highest, curated) to E (lowest, predicted from motifs or co-expression)

Confidence E, positive mode of regulation (463):
Rpl3l, Ccdc3, Grhl1, Anxa5, Nacc1, Repin1, Gata2, Endog, Rer1, Tafa5, Zfp646, Atp4b, Dusp15, Phf19, Actr3b, Vapa, Cd59b, Apaf1, Acads, Col2a1, Cdc34, Nsd2, Krtap10-4, 2810459M11Rik, Gpr108,
Il27, Abraxas2, Fam47e, Srgap2, Tbccd1, Rpl18a, Pgghg, Amer2, Gad2, Tbpl1, Pvalb, Eps8l1, Sstr5, Litaf, Stk26, Tacc1, Wnt16, Naa35, Col9a1, Wdr25, Rnf11, Pou3f3, Dcdc2a, Grik4, Sim1,
Psmd6, Mmp15, Zswim7, St6galnac6, Sema4b, Tgif2, Actb, Wnt3a, Fam117b, Slc15a3, Cacna1g, Ssna1, Jarid2, Dynll2, Cpeb2, Wscd1, Dock6, Cd8a, Cebpg, Rnf130, Shroom2, Loxl4, Fmc1, Ckm, Col18a1,
Igfals, Coasy, Ncln, 1600012H06Rik, Plaat1, Ctxn1, Krtap12-1, Tmeff2, Notum, 9130401M01Rik, Pgm2, Stard3, Stmn2, Chd5, Ccdc154, Edar, Nyap1, Adora2b, Nkx1-2, Mybpc1, Chmp2a, Olfm3, Klhl29, Atp2a3, Obscn,
Gfap, Ptch2, Kcnk2, Uncx, Gmeb2, Dglucy, Sh3rf3, Zmynd15, Pfkfb3, Nedd1, Cln8, Vwa5b2, Slc25a45, Muc6, Dnajb2, Dnm1l, Caln1, Parp10, Islr2, Gabra6, Ank1, Arpp21, Hmx3, Cacng7, Glud1,
Gria4, Galnt9, Prkar1b, Ankrd17, Tob2, Opalin, Susd2, Prkag2, Rab26, Grin3b, Rapgefl1, Irf8, Rab11fip5, Ptk2b, Lrrc4b, Tspear, Zc3h4, Casp6, Rbfox1, Cracdl, Rusc1, Ascl5, Cntnap4, Arid3a, Krtap1-4,
Tubb3, Nell1, Zic5, Snap25, Cbfb, Zfp512b, Cbln1, Ark2c, Slc29a2, Bex6, Gdnf, Grm4, Zhx1, Tbl1xr1, Vwa8, Nfatc4, Coil, Hes3, Kmt5b, Tnnc2, Adgra2, Tdrp, Kcnh2, Vezf1, Cmtm2b,
Krt73, Pabpc5, Nkx6-1, Spag9, Vstm2a, Fgfrl1, Cdan1, Myt1, Myl1, Spock3, Gabrg1, Pde8b, Kcnj3, Hip1r, Gng4, D1Pas1, Fscn3, Agap1, Jph3, Slc8a2, Zdhhc9, Mlx, Them4, Popdc2, Fabp7,
Krtcap2, Rhob, Mcf2l, Elavl3, Dock3, Kcnq1, Bambi, Cemip2, Kcnj10, Clcnkb, Trim46, Gabrg2, Mesp1, Ttc39a, Abl1, Fam89a, Myo15a, Pnkd, Rasl12, Sox18, Tlr9, Aqp4, Prr35, Whr1, Smad7,
Col20a1, Dgkq, Etv4, Dpep1, Uhrf1, Nfia, Barhl2, Hemk1, Eef1d, Mgat1, Mmp17, Dnajc28, Dennd4c, Camk2b, Ppp1r12c, Atp6v1b1, Ecpas, Atp2b2, Zfp65, Mlc1, Ccdc71, Nav1, Gas7, Fbxo41, Zfp668,
Zbtb7c, Zfp382, Gria2, Spag4, Ubl4a, Lrp3, Osbpl5, Acta1, Oat, Klf13, Irf5, S100a3, Fam114a1, Sertad2, Cys1, Memo1, Eif4e3, Plec, Msmp, Col23a1, Herc2, Wdr86, Obsl1, Gpr27, Anapc2,
Glb1l2, Cars2, Rxrb, Dock8, Trpm5, Prr22, Flad1, Gfi1, Klf11, Slc12a5, Ttc9b, Fasn, Krtap10-10, Scg3, Foxn1, Syngr3, Myom3, Fut9, Alg9, Etv5, Sat2, Ccdc136, Snx14, Baz1a, Rasl11b,
Tmsb10, Cerk, Tomm20l, Kcnip4, Bex4, Foxn3, Ctcfl, Synpr, Kremen1, Arhgap22, Mtf2, Ush1g, Tle5, Elovl5, Sncb, Shfl, Vash1, Plp1, Arhgef10l, Optn, Anks1b, Gpld1, Gabra1, Panx2, Tsnaxip1,
Phf8, Smim10l2a, Setd2, Mapkbp1, Lhx1, Atp1a2, Gsn, Srcin1, Papln, Id2, Wdr27, Lrrc8a, Hsd11b2, Rph3a, Aadat, Grin1, Nr2f1, Cenpo, Htr2c, Nhs, Stat5a, Foxred1, Klf16, Alx3, Clcnka,
Zfp36l2, Dbn1, Mllt6, Krtap9-3, Clvs2, Grik3, Cyba, Gabra5, Suv39h2, Mb, Ddx3x, Stmn4, Tcf3, Ccl24, Arnt2, Stk32c, Wasf3, Nbea, Tedc2, Dpysl5, Neurod1, Lrrc27, Ubtf, Carhsp1, Emilin3,
Kyat1, Setd7, Shld2, Itsn1, Nptx1, Pomgnt1, Wdr90, Nhsl3, Fstl5, Msrb1, Aplf, Tssc4, Ppp1r3a, Cck, Ovol3, Chd4, Peli3, Ankrd13d, Sdc3, Sema6c, Tmem151b, Ssbp4, Gnal, Espl1, Eif4g3,
Vgf, Zic2, Spire2, Syt6, Dct, Tbc1d1, Ina, Slc16a2, Abhd12b, Cd59a, Kcnq2, Ranbp10, Slc17a6, Rfx3, Cplx2, Mapda, Itgb8, Kif13b, Rorc, Hlf, Bex3, Cmtm2a, Nefl, Stx1b, Olig1,
Flnc, Zfp598, Zic1, Lrrc15, Dusp4, Prmt2, Slc41a1, Lims2, Lamc3, Kcnj9, Fam120c, Cachd1, Cdh2, Krtap5-2, Cxcl16, Megf10, Mobp, R3hdm2, Glb1l3, Ca10, Shbg, Krtap1-3, Acsl1, Dhcr7, Fcho1,
Csk, Kcnh3, Cdc34b, Mustn1, Atp1a3, Ttll9, Nabp2, Ndrg4, Med30, Tyro3, St8sia3, Irx1, Dnmt3l

Transcription factor: Zic4 (zinc finger protein of the cerebellum 4)
